PCDHB7
Homo sapiens, Enrichr library BioPlex 2017

Set type: proteins that physically interact with the named protein or belong to its complex
Resource: http://bioplex.hms.harvard.edu/

Genes (15):
LTAP1 SUN2 GRAMD1A SMPD2 RNF149 C2CD2L PCDHB16 PDZD8 PCDHB12 USE1 POMT1 PIGA KIAA0319L ST7L CISD2
